Relations of Homo sapiens RIN2 in MSigDB transcription factor motif sets, through Pathway Commons

RIN2 has its expression controlled by ESRRA; ETS2; HMGA1; JUN; LEF1; NF1; PITX2; REL; RELA; SF1; STAT4; STAT6.